Cell type: Non-neural ectoderm cell, Skin
Species: Homo sapiens
Database: CellMarker 2.0
Papers: Hair-bearing human skin generated entirely from pluripotent stem cells. Nature 2020 (PMID 32494013)
Tissue: Skin
Condition: normal

Marker genes (1):
- HAND1 (heart and neural crest derivatives expressed 1): experiment (PMID 32494013)
